Organism: Homo sapiens
Source: Harmonizome dataset Phosphosite Textmining Biological Term Annotations
Set type: biological term
Association: protein-biological term associations by occurrence of biological term in abstracts of publications describing phosphosite on protein
Measurement: association by text-mining

Genes (80):
- GRIA1 (glutamate ionotropic receptor AMPA type subunit 1)
- STAT1 (signal transducer and activator of transcription 1)
- MAP2K2 (mitogen-activated protein kinase kinase 2)
- RPS6 (ribosomal protein S6)
- STAT3 (signal transducer and activator of transcription 3)
- NTRK2 (neurotrophic receptor tyrosine kinase 2)
- PPP1R2 (protein phosphatase 1 regulatory inhibitor subunit 2)
- PIN1 (peptidylprolyl cis/trans isomerase, NIMA-interacting 1)
- EIF4EBP1 (eukaryotic translation initiation factor 4E binding protein 1)
- ADD1 (adducin 1)
- GCH1 (GTP cyclohydrolase 1)
- KALRN (kalirin RhoGEF kinase)
- MECP2 (methyl-CpG binding protein 2)
- GRIN2A (glutamate ionotropic receptor NMDA type subunit 2A)
- BCL2 (BCL2 apoptosis regulator)
- TIAM1 (TIAM Rac1 associated GEF 1)
- PRKCZ (protein kinase C zeta)
- H3C1 (H3 clustered histone 1)
- PJA2 (praja ring finger ubiquitin ligase 2)
- CAMK2A (calcium/calmodulin dependent protein kinase II alpha)
- MTOR (mechanistic target of rapamycin kinase)
- SRC (SRC proto-oncogene, non-receptor tyrosine kinase)
- GSK3B (glycogen synthase kinase 3 beta)
- RPS6KA1 (ribosomal protein S6 kinase A1)
- MYL9 (myosin light chain 9)
- IKBKB (inhibitor of nuclear factor kappa B kinase subunit beta)
- NRGN (neurogranin)
- RYR2 (ryanodine receptor 2)
- PRKCA (protein kinase C alpha)
- ZAP70 (zeta chain of T cell receptor associated protein kinase 70)
- PAK1 (p21 (RAC1) activated kinase 1)
- PRKCB (protein kinase C beta)
- PRKAR2A (protein kinase cAMP-dependent type II regulatory subunit alpha)
- SRF (serum response factor)
- EIF4EBP2 (eukaryotic translation initiation factor 4E binding protein 2)
- EIF2S1 (eukaryotic translation initiation factor 2 subunit alpha)
- CHUK (component of inhibitor of nuclear factor kappa B kinase complex)
- WASF1 (WASP family member 1)
- SYN1 (synapsin I)
- PDE4D (phosphodiesterase 4D)
- GRID2 (glutamate ionotropic receptor delta type subunit 2)
- CACNA1C (calcium voltage-gated channel subunit alpha1 C)
- PPP2CA (protein phosphatase 2 catalytic subunit alpha)
- MAPT (microtubule associated protein tau)
- ITPKA (inositol-trisphosphate 3-kinase A)
- GABRG2 (gamma-aminobutyric acid type A receptor subunit gamma2)
- WWC1 (WW and C2 domain containing 1)
- NFKBIA (NFKB inhibitor alpha)
- DCP1A (decapping mRNA 1A)
- TH (tyrosine hydroxylase)
- CD40 (CD40 molecule)
- MAPK3 (mitogen-activated protein kinase 3)
- AKT1 (AKT serine/threonine kinase 1)
- PTK2B (protein tyrosine kinase 2 beta)
- PRKCI (protein kinase C iota)
- CHRNA7 (cholinergic receptor nicotinic alpha 7 subunit)
- ARHGAP35 (Rho GTPase activating protein 35)
- GRIA4 (glutamate ionotropic receptor AMPA type subunit 4)
- HNRNPL (heterogeneous nuclear ribonucleoprotein L)
- FCRL4 (Fc receptor like 4)
- PRKCD (protein kinase C delta)
- ADCY8 (adenylate cyclase 8)
- VAMP2 (vesicle associated membrane protein 2)
- RPS6KA5 (ribosomal protein S6 kinase A5)
- POLR2A (RNA polymerase II subunit A)
- RPS6KB1 (ribosomal protein S6 kinase B1)
- ELK1 (ETS transcription factor ELK1)
- CREB1 (cAMP responsive element binding protein 1)
- PICK1 (protein interacting with PRKCA 1)
- MAPK1 (mitogen-activated protein kinase 1)
- GSK3A (glycogen synthase kinase 3 alpha)
- VIM (vimentin)
- RYR1 (ryanodine receptor 1)
- GAP43 (growth associated protein 43)
- GRIA2 (glutamate ionotropic receptor AMPA type subunit 2)
- GRIN2B (glutamate ionotropic receptor NMDA type subunit 2B)
- SGK1 (serum/glucocorticoid regulated kinase 1)
- CACNG2 (calcium voltage-gated channel auxiliary subunit gamma 2)
- CPEB1 (cytoplasmic polyadenylation element binding protein 1)
- DLG4 (discs large MAGUK scaffold protein 4)

Gene set: memory
The activities involved in the mental information processing system that receives (registers), modifies, stores, and retrieves informational stimuli. The main stages involved in the formation and retrieval of memory are encoding (processing of received information by acquisition), storage (building a permanent record of received information as a result of consolidation) and retrieval (calling back the stored information and use it in a suitable way to execute a given task). (Gene Ontology, GO_0007613)
